GO term: TORC2 signaling
Species: Macaca mulatta
Database: Gene Ontology annotations
Description: A series of intracellular molecular signals mediated by TORC2; TOR (rapamycin-insensitive companion of TOR) in complex with at least Rictor (regulatory-associated protein of TOR), or orthologs of, and other signaling components.
Identifier: GO:0038203
Synonyms: TORC2 signal transduction
Parent terms: is a TOR signaling
Aspect: biological process
Evidence codes: IBA biological aspect of ancestor; IEA electronic annotation

Genes annotated directly (9):
- PINK1 (PTEN induced kinase 1): involved in, IEA
- PRR5L (proline rich 5 like): involved in, IBA; IEA
- MTOR (mechanistic target of rapamycin kinase): involved in, IBA; IEA
- PRR5 (proline rich 5): involved in, IBA
- MLST8 (MTOR associated protein, LST8 homolog): involved in, IEA
- SESN3 (sestrin 3): involved in, IEA
- RICTOR (RPTOR independent companion of MTOR complex 2): involved in, IBA; IEA
- MAPKAP1 (MAPK associated protein 1): involved in, IEA; IBA
- SYAP1 (synapse associated protein 1): involved in, IEA; IBA
